Disease: alcoholic gastritis
Species: Xenopus tropicalis
Database: Alliance of Genome Resources disease annotations
Identifier: DOID:8680
Synonyms: alcoholic gastritis, with hemorrhage; alcoholic gastritis, without mention of hemorrhage
Parent terms: is a gastritis
Evidence codes: IEA electronic annotation

Associated genes (5):
- gpx2 (glutathione peroxidase 2): marker via orthology, IEA based on Gpx2 (Rno)
- gsr (glutathione reductase): marker via orthology, IEA based on Gsr (Rno)
- il6 (interleukin 6): marker via orthology, IEA based on Il6 (Rno)
- nos2 (nitric oxide synthase 2): marker via orthology, IEA based on Nos2 (Rno)
- tnf (tumor necrosis factor): marker via orthology, IEA based on Tnf (Rno)
